Set: MEPCE
Species: Homo sapiens
Database: Harmonizome dataset Pathway Commons Protein-Protein Interactions
Description: methylphosphate capping enzyme.  (NCBI Entrez Gene Database, 56257)
Link: http://www.ncbi.nlm.nih.gov/gene/56257
Set type: interacting protein
Association: protein-protein associations from low-throughput or high-throughput protein-protein interaction data
Measurement: association by data aggregation

Genes (316):
LRRC40, TTLL12, CKB, FGFR4, LSM6, ZCCHC3, HSP90AA1, NAA38, IGF2BP1, IPO5, TRIM26, HOXC9, NPM3, RTRAF, PGAM2, CTSA, GYS1, DHX9, SNRNP40, CCT4, UBR5, SET, AFF1, CSTF1, RRP15,
DEPDC7, U2AF1, TRIM28, LRRC15, PFDN6, KIF5B, UBE2S, UBC, RUVBL2, NOP56, SNRPA1, RPL38, SNRPB, SNRNP200, CSNK2B, SUMO1, PPP2R2C, RO60, AFF4, TRIP12, CNN3, HNRNPAB, ALYREF, AK2, SRBD1,
PRPF6, SNRPD3, HSPA6, DCP1B, ZNF282, RBM42, CAPZB, ZFR, GPHN, RPF2, CSNK2A2, PRP4K, KPNB1, AKAP11, ANP32E, DNM2, UBE2M, MYH4, N4BP2L2, FKBP5, CAPNS1, CDC37, SNRPN, IGF2BP3, PABPC4,
MATR3, CHEK1, MAP2K2, CDK9, RPS4X, UBE2NL, PPIH, DTYMK, NUP188, YBX3, SELENBP1, RPS9, PRPF19, ARF6, PSMD11, PURA, TRIP13, UPF1, PIN1, SNRNP27, RPS3, PFDN5, DNAJC9, PRPF31, AFF3,
ARHGAP23, MLLT1, ANP32A, ANP32B, POLR2G, MOB1A, PRPF3, MRPL15, PSME3IP1, H2BC17, MRPS16, KDM5B, LIN28A, DDX17, ERAL1, CCT8, GPN3, CWC15, SYNCRIP, CDK11B, RPS14, KRT85, GTF2I, RRBP1, KPNA5,
RNH1, ARID3B, CDK15, HNRNPK, ARHGEF1, DDX47, SCRIB, C11orf58, FRG1, GPATCH4, TUBA8, CKAP5, RFC5, USP4, BAX, EIF4E2, CAND1, GFM1, SNRPG, STIP1, DDX42, ADSL, METTL16, TCOF1, HNRNPA2B1,
RAD54L2, SART3, YRDC, MRPL9, ALKBH2, ISG15, RPS2, AIP, LUC7L3, FTO, HNRNPA1, ACTG1, MYH2, ATG7, YTHDF2, TRAP1, MRPL44, KRT81, EDC3, DMWD, KPNA1, PDCD2L, DDX23, SLC5A3, HNRNPUL1,
RFC3, HOXB9, SRSF3, USP39, ILF3, ANKRD17, NTPCR, HCFC1, MRPL58, LUC7L2, SLX1B, PHGDH, NRDC, FARSB, SART1, NRF1, TUT1, CCT2, YWHAZ, CSNK2A1, KPNA3, CDK12, LGALS7B, PLS3, IGF2BP2,
MRPL41, HEXIM2, SNU13, MRPS21, GNPAT, PFDN1, RUVBL1, KPNA2, SDE2, SNRPD2, SNRPB2, YBX1, CMSS1, CNOT9, TK1, GFM2, GTF2F1, SOX2, AHCYL2, AASDHPPT, AHCYL1, VSIG8, PARP1, EPB41L3, SRP68,
CDC73, HNRNPD, NAP1L4, RNF138, UBE2O, PABPC1, VBP1, HNRNPC, HNRNPH1, RNF40, LSM7, EXOSC2, USP15, RPLP0, DDX24, TBC1D4, UBA5, HSPA5, RMP64, KPNA6, PARK7, MRPS31, HNRNPA0, PPM1G, EFTUD2,
XPO1, FBL, EIF4A1, MICU1, TXNL4A, GLB1, CCNT2, PFDN4, CCNT1, RFC4, DDX5, HNRNPUL2, MAGED2, PPP2R2D, CALML3, MOV10, LSM3, SNRPF, ILF2, YARS2, FABP4, HSP90AB1, LARP7, L1RE1, PCBP2,
SAP30BP, SF3B2, ACTB, CUL3, HNRNPR, MLLT3, PRPF8, EXOSC5, HNRNPH2, IPO9, ALDOA, RANGAP1, NUP93, BMI1, PRPF4, AKAP7, HEXIM1, KRT31, KIF11, CTTN, AFF2, DOCK1, LRRC1, KRT33B, NEDD8,
BARD1, KRT34, SLX4, DCP1A, HNF4A, TBC1D15, PEX5, RPAP1, CCDC87, HSPA2, MRPS11, LSM2, SRP72, LSM4, FGFR1, RBMX
